autosomal dominant nonsyndromic deafness 82
Saccharomyces cerevisiae S288C, Alliance of Genome Resources disease annotations

An autosomal dominant nonsyndromic deafness characterized by onset of rapidly progressive bilateral sensorineural hearing loss usually early in the first decade that has material basis in heterozygous mutation in the ATP2B2 gene on chromosome 3p25.1.

Identifier: DOID:0070603
Synonyms: ATP2B2-RELATED PROGRESSIVE HEARING IMPAIRMENT; autosomal dominant deafness 82; DFNA82; HEARING LOSS, AUTOSOMAL DOMINANT 82
Parent terms: is a autosomal dominant nonsyndromic deafness
Evidence codes: IEA electronic annotation

Associated genes (1):
- PMC1 (calcium-transporting ATPase PMC1): implicated via orthology, IEA based on ATP2B2 (Hsa)
